Organism: Homo sapiens
Source: Harmonizome dataset HMDB Metabolites of Enzymes
Set type: metabolite
Association: protein-metabolite associations by manual literature curation
Measurement: association by literature curation

Genes (77):
ABCB4, APOA5, ARFGAP1, ATP10A, ATP10B, ATP10D, ATP11A, ATP11B, ATP11C, ATP8A1, ATP8A2, ATP8B1, ATP8B2, ATP8B3, ATP8B4, ATP9A, BDH1, CEPT1, CHKA, CHPT1, CLC, LCAT, LPCAT1, LPCAT2, LPCAT3,
LRAT, LYPLA1, LYPLA2, MOGAT2, PCTP, PCYT1A, PCYT1B, PEBP1, PEBP4, PEMT, PITPNA, PITPNB, PITPNM1, PITPNM2, PITPNM3, PLA2G10, PLA2G12A, PLA2G12B, PLA2G15, PLA2G1B, PLA2G2A, PLA2G2C, PLA2G2D, PLA2G2E, PLA2G2F,
PLA2G3, PLA2G4A, PLA2G4B, PLA2G4C, PLA2G4D, PLA2G4E, PLA2G4F, PLA2G5, PLA2G6, PLB1, PLCD3, PLD1, PLD2, PLD3, PLD4, PLD6, PLSCR1, PLSCR2, PLSCR3, PLSCR4, PLSCR5, PLTP, PNPLA6, PTDSS1, SCGB1A1,
SGMS1, SGMS2

Set: PC(15:0/24:1(15Z))
Link: http://www.hmdb.ca/metabolites/HMDB07960
